Gene list: Episodic Tachypnea
Species: Homo sapiens
Database: Harmonizome dataset DisGeNET Gene-Phenotype Associations
Description: Episodes of very rapid breathing. (Human Phenotype Ontology, HP_0002876)
Link: https://www.disgenet.org/browser/0/1/0/C3806218
Set type: phenotype
Association: gene-phenotype associations curated from genetic association studies
Measurement: genetic association by data aggregation from genome-wide association and other genetic association studies

Genes (31):
KIAA0586, KIF7, TMEM216, B9D1, INPP5E, KIAA0753, CEP290, TMEM67, OFD1, TCTN2, HYLS1, ARL13B, CPLANE1, CEP120, TCTN3, ARMC9, RPGRIP1L, ARL3, PIBF1, KATNIP, TMEM237, ACADVL, PDE6D, AHI1, CEP41,
FBP1, TCTN1, CEP104, CSPP1, MKS1, FAM149B1
